Organism: Mus musculus
Source: Enrichr library MGI Mammalian Phenotype 2017
Set type: genes associated with a phenotype

Genes (18):
Ap3d1 Atp2b2 Cdh23 Cyba Espn Hr Kcna10 KCNE1B Myo6 Myo7a Nox3 Otop1 Pcdh15 Mbp Slc30a4 Sobp Sptbn4 Ush1g

Set: MP:0004813 absent linear vestibular evoked potential
